Organism: Homo sapiens
Source: miEAA, miRTarBase mature

microRNAs (1):
hsa-let-7b-5p

microRNA set: BFSP1
